GO term: positive regulation of stress-activated MAPK cascade
Species: Sus scrofa
Database: Gene Ontology annotations
Description: Any process that activates or increases the frequency, rate or extent of signal transduction mediated by the stress-activated MAPK cascade.
Identifier: GO:0032874
Synonyms: positive regulation of p38 MAPK signaling; positive regulation of p38 MAPK signalling; positive regulation of stress-activated MAPK signaling pathway; positive regulation of stress-activated MAPK signalling pathway; positive regulation of stress-activated MAPKKK cascade; positive regulation of stress-activated MAPKKK signaling pathway
Parent terms: is a regulation of stress-activated MAPK cascade; is a positive regulation of MAPK cascade; is a positive regulation of stress-activated protein kinase signaling cascade
Regulates: positively regulates stress-activated MAPK cascade
Aspect: biological process
Evidence codes: IBA biological aspect of ancestor; IEA electronic annotation; ISS sequence or structural similarity

Genes annotated directly (3):
- KLHDC10 (kelch domain containing 10): involved in, IBA
- TGFB2 (transforming growth factor beta 2): involved in, ISS
- TAOK1 (TAO kinase 1): involved in, IBA; IEA

Genes annotated directly: involved in, IEA (8):
- MID1 (midline 1)
- TAOK3 (TAO kinase 3)
- PDCD10 (programmed cell death 10)
- TAOK2 (TAO kinase 2)
- IL26 (interleukin 26)
- SCIMP (SLP adaptor and CSK interacting membrane protein)
- SEMA4C (semaphorin 4C)
- INAVA (innate immunity activator)
